# coenzyme A metabolic process

Organism: Dictyostelium discoideum
Source: Gene Ontology annotations
Aspect: biological process
Evidence codes: IEA electronic annotation

The chemical reactions and pathways involving coenzyme A, 3'-phosphoadenosine-(5')diphospho(4')pantatheine, an acyl carrier in many acylation and acyl-transfer reactions in which the intermediate is a thiol ester.

Genes annotated directly (2):
- hmgA (hmg CoA reductase A): involved in, IEA
- hmgB (hmg CoA reductase B): involved in, IEA

Further genes annotated to more specific terms (6):
DDB_G0285525 DDB_G0288465 DDB_G0289551 DDB_G0290401 DDB_G0282611 ppcdc

Identifier: GO:0015936
Synonyms: CoA metabolism; coenzyme A metabolism
Parent terms: is a nucleoside phosphate metabolic process; is a sulfur compound metabolic process; is a purine-containing compound metabolic process
Child terms with annotated genes: coenzyme A biosynthetic process (6)
